SKIL (SKI like proto-oncogene)
Homo sapiens, TransmiR v3, ChIP-seq

Level 1: binding at a predicted promoter (36):
hsa-mir-10396a, hsa-mir-10396b, hsa-mir-10401, hsa-mir-11401, hsa-mir-1208, hsa-mir-12119, hsa-mir-12136, hsa-mir-151a, hsa-mir-3648-1, hsa-mir-3648-2, hsa-mir-3975, hsa-mir-4477a, hsa-mir-4477b, hsa-mir-4496, hsa-mir-4507, hsa-mir-4518, hsa-mir-4526, hsa-mir-4530, hsa-mir-4537, hsa-mir-4538, hsa-mir-4539, hsa-mir-4999, hsa-mir-5004, hsa-mir-5190, hsa-mir-5196,
hsa-mir-5571, hsa-mir-570, hsa-mir-6504, hsa-mir-6724-1, hsa-mir-6724-2, hsa-mir-6724-3, hsa-mir-6724-4, hsa-mir-6871, hsa-mir-7-3, hsa-mir-7854, hsa-mir-8072

Level 2: binding at a promoter supported by high-throughput data (40):
- hsa-mir-1273d
- hsa-mir-1290
- hsa-mir-1296
- hsa-mir-1306
- hsa-mir-130b
- hsa-mir-301b
- hsa-mir-30c-1
- hsa-mir-30e
- hsa-mir-3115
- hsa-mir-3162
- hsa-mir-3163
- hsa-mir-3618
- hsa-mir-3677
- hsa-mir-3940
- hsa-mir-4506
- hsa-mir-4646
- hsa-mir-4651
- hsa-mir-4695
- hsa-mir-4721
- hsa-mir-4748
- hsa-mir-4800
- hsa-mir-548d-1
- hsa-mir-555
- hsa-mir-5585
- hsa-mir-638
- hsa-mir-648
- hsa-mir-6751
- hsa-mir-6755
- hsa-mir-6766
- hsa-mir-6769a
- hsa-mir-6791
- hsa-mir-6793
- hsa-mir-6797
- hsa-mir-6802
- hsa-mir-6803
- hsa-mir-6804
- hsa-mir-6816
- hsa-mir-6879
- hsa-mir-877
- hsa-mir-940
